negative regulation of striated muscle tissue development
Homo sapiens, miEAA, miRPathDB GO Biological process mature

microRNAs (22):
hsa-miR-543, hsa-miR-204-5p, hsa-miR-34a-5p, hsa-miR-196b-5p, hsa-miR-449a, hsa-miR-19b-3p, hsa-miR-18a-5p, hsa-miR-422a, hsa-miR-1-3p, hsa-miR-144-3p, hsa-miR-19a-3p, hsa-miR-34c-5p, hsa-miR-130a-3p, hsa-miR-590-5p, hsa-miR-152-3p, hsa-miR-21-5p, hsa-miR-22-3p, hsa-miR-130b-3p, hsa-miR-574-3p, hsa-miR-206, hsa-miR-205-5p, hsa-miR-200c-3p
